phosphatidylserine biosynthetic process
Homo sapiens, miEAA, miRPathDB GO Biological process mature

microRNAs (2):
hsa-miR-185-3p, hsa-miR-762
